Term: capillary
Species: Homo sapiens
Database: TISSUES (Jensen lab), knowledge channel; confidence from 1 to 5
Description: A capillary tube; especially: any of the smallest blood vessels connecting arterioles with venules and forming networks throughout the body.
Identifier: BTO:0002045
Parent terms: is a blood vessel
Child terms with annotated genes: capillary endothelium (1)
Aspect: BrendaTissueOBO

Genes annotated directly (1):
- TBC1D8 (TBC1 domain family member 8): confidence 4, UniProtKB-RC
